# non-acquired combined pituitary hormone deficiency with spine abnormalities

Organism: Homo sapiens
Source: GenCC gene-disease validity submissions

Genes (1):
- LHX3 (LIM homeobox 3): strong (autosomal recessive, Labcorp Genetics (formerly Invitae)) PMID:8638120 PMID:16394081; supportive (autosomal recessive, Orphanet) PMID:10835633 PMID:19762173; definitive (autosomal recessive, G2P) PMID:10835633 PMID:17327381; strong (autosomal recessive, PanelApp Australia); 1 more

Identifier: MONDO:0009091
